Organism: Homo sapiens
Source: Enrichr library Elsevier Pathway Collection
Set type: genes taking part in a curated pathway
Resource: http://www.transgene.ru/disease-pathways/

Genes (23):
GNAI1, GNAI2, GNAI3, GNAO1, HTR1A, HTR1B, HTR1D, HTR1E, HTR1F, ITPR1, KCNJ3, KCNK1, KCNK3, KCNK9, MAP2K3, MAP2K6, MAP3K1, MAPK14, PDPK1, RASGRF1, RASGRP1, RHOA, SLC6A4

Gene list: HTR1 -> Membrane Transport
